Disease: congenital disorder of glycosylation type IIg
Species: Homo sapiens
Database: Rat Genome Database disease ontology annotations
Description: A congenital disorder of glycosylation type II that has material basis in a mutation of the COG1 gene on chromosome 17q25.1.
Identifier: DOID:0070259
Synonyms: carbohydrate deficient glycoprotein syndrome type IIg; CDG2G; CDGII/COG1 cerebrocostomandibular-like syndrome; CDG IIG; CDGIIG; COG1 CONGENITAL DISORDER OF GLYCOSYLATION
Parent terms: is a congenital disorder of glycosylation type II; is a autosomal recessive disease
Evidence codes: EXP inferred from experiment; IAGP association of genotype and phenotype

Genes annotated directly (1):
- COG1 (component of oligomeric golgi complex 1): EXP from CTD; IAGP from OMIM; IAGP from ClinVar PMID:19008299; 3 more
